Organism: Saccharomyces cerevisiae S288C
Source: Gene Ontology annotations
Aspect: molecular function
Evidence codes: EXP inferred from experiment; IBA biological aspect of ancestor; IEA electronic annotation; IMP mutant phenotype; ISO sequence orthology; TAS traceable author statement

Genes annotated directly (1):
- EMG1: enables, EXP PMID:20972225; IMP PMID:20972225; EXP PMID:21087996; TAS PMID:21087996; 3 more

GO term: rRNA (pseudouridine) methyltransferase activity
Catalysis of the transfer of a methyl group from S-adenosyl-L-methionine to a pseudouridine residue in an rRNA molecule.
Identifier: GO:0070037
Parent terms: is a rRNA methyltransferase activity
